Organism: Homo sapiens
Source: ChEA3 tissue library, endocrine glands
Content: genes co-expressed with the factor in samples of this tissue

Co-expressed genes (300):
AC008810.1, AL135745.1, SNAI2, AC109829.2, DYNLT4, RPL6P8, OSTCP1, RP11-221H10.2, CTB-31N19.4, RPL36AP29, GNPDA2, RPS3AP43, RP11-167N24.3, MEX3A, EIF2B1, ASB10, SAGE4P, BOLA2P2, RPL35P4, RP11-70F11.2, RPL7AP3, LRRC17, RDH14, FAM169BP, ZBED8L,
AGGF1P8, ZNF92, RPL5P14, RP11-380G5.3, EIF4BP8, TMEM270, TWIST2, OR6R2P, RPL21P42, CELA2A, RPL17P25, CALHM5, PABIR1, GABRB1, GS1-21A4.2, PRR25, SP3P, LLNLR-271C9.1, HOXC9, PSMD8P1, RP11-404P21.8, PTGER4P2, IPPKP1, PDSS1, RTN4IP1,
RP11-813P10.2, POTEB, RP11-126O22.9, RP11-748L13.7, GPR63, PRSS59P, U66059.29, RP1-56K13.6, OR52N4, CTD-2528L19.3, ARX, AC004980.8, PI3, FABP5P1, CCR12P, NTSR1, RP11-748L13.2, GATA4, OR1K1, TTLL2, ADAM8, MTND4P5, RP11-169K17.2, EFCAB10, AF121897.4,
RPL35AP32, AC108448.2, RP11-550C4.4, TXNDC2, RP11-172F4.2, RP11-777B9.4, RPL37P1, MTND1P27, RPL17P26, RP11-453D16.2, CBX1P1, RP11-417J1.3, SPCS2P1, DRD5, RHBDF1P1, RPS20P5, KRTAP10-6, RP4-603I14.3, RPSAP66, RP11-401N16.2, OR5F1, CBX1P3, CTD-3107M8.1, TEDDM2P, RP11-83M16.1,
OR7E104P, SPDYE9, RP4-654H19.2, CIR1P1, RP11-360D2.2, BTF3L4P4, RP11-368J22.2, RP11-752P2.2, RP11-298C3.2, SNRPGP10, MIX23P1, DQX1, UBE2J2, RNASE13, EYS, RP11-49G2.4, TSSK6, AC133141.1, DCP1B, HNRNPA1P65, CH17-8C20.5, REXO1L6P, NPM1P31, PPIAP27, RP1-140K8.2,
RP11-365H23.1, ANXA8, LRRC71, RP11-20O24.4, CFL1P6, RPGR, OR7A17, CNGA4, NFE2L3P1, JPH4, HNRNPA3P7, RP11-486O13.3, RP11-510M2.7, BOLA3P3, WASHC2EP, VWA3B, CTC-329H14.1, ADH5P4, RP11-432F4.2, OR8S1, RPL5P32, GXYLT1P5, RPL37AP1, GLYATL2, SYT3,
RP4-725G10.3, AC007906.1, RP11-520H14.1, RP11-400K9.1, SAMM50, RP11-318A15.7, AC080125.1, QRICH1, RAD23BP1, MUCL1, NUP210L, MATN4, NIFKP3, AC004129.9, OTULIN, RPSAP46, ACP3, TLCD5, RPL12P15, CYP2AB1P, CCDC82, EED, RPS18P6, IL17RB, RP11-629F19.1,
RP11-8P13.1, RPL37AP8, RP11-385D13.1, PPIAP23, CDC7, ALMS1P1, RPS27AP2, ARF5, RP3-347M6.1, RP11-364M6.1, MYL12BP1, TRIM27, MTND4P4, SYCE2, PGM2, ZBED11, HTR7P1, USP31, RNF25, SPDYE19P, PIANP, CTD-2515H24.1, SOX8, RSBN1, TSGA10IP,
NXNL1, RP11-20I20.1, JMJD6, PFN4, MOSPD2, CTC-550B14.1, RP11-849F2.10, PMCHL1, SNX24, SNAPC5, AC138517.6, RPL37P23, RP11-342F17.2, RP11-305L7.5, SMIM12, DXO, ZNF613, TMEM200A, RAET1E, ZNF581, FAM241B, CTD-3105H18.14, USP45, WASHC2FP, RP11-126D17.1,
CTD-3214H19.12, SAC3D1, CCT6B, RPL9P18, AC009414.1, NXPE4, DBT, MAP1A, AC073551.1, RPL24P8, EAPP, RP11-347J14.4, CTC-444N24.9, TARM1, BLK, ZNF426, IL3RA, RP4-781L3.1, RPL23AP3, ANKRD13C-DT, RP11-83M16.3, RP11-99A14.1, CFAP52, LSG1, CORO2B,
MYO16, RPL36AP13, RP11-603J24.7, MCF2, HENMT1, RP11-219G10.1, RP11-165H4.2, DNAJC19P1, RP11-2C24.9, ZNF609, NUFIP1, RPS26P35, TRMT10A, KRT18P60, INAFM1, AC092798.2, VWC2L, DNAJA1P3, RPS19P1, SLC1A3, TESK2, AC010412.1, AC022405.1, SLC25A21, CTD-2583A14.11,
MMADHC, C1D, RNF139, PPP2R3A, TNPO3, ZP2, TTC41P, CBX3P2, GYS1, CPHL1P, RP11-21G15.1, RP11-355O1.7, TSPAN6, CFL1P5, RP11-275I14.2, CLDN10, LIMS3, RP11-438L7.3, CARM1LP, RP11-809N15.3, RP3-522P13.1, AICDA, RPL21P40, AKAP8, MLC1

Transcription factor: CSRNP2 (cysteine and serine rich nuclear protein 2)
